# MID1

Organism: Homo sapiens
Source: Enrichr library BioPlex 2017
Set type: proteins that physically interact with the named protein or belong to its complex
Resource: http://bioplex.hms.harvard.edu/

Genes (10):
EPN3, FAM167A, GMNN, GSTT1, IL6R, LRRC4, MLLT6, STBD1, ZBTB42, ZFYVE1
